Transcription factor: ZNF502 (zinc finger protein 502)
Species: Homo sapiens
Database: ChEA3 tissue library, pancreas
Content: genes co-expressed with the factor in samples of this tissue

Co-expressed genes (299):
TRAM1L1, VWC2L, C9orf72, HFM1, RNF13, ABHD13, SARAF, TAF7, ING3, RANBP6, SCG5, PLEKHF2, FBXL5, RGS22, CPE, SERINC1, MOAP1, MSANTD4, SLU7, ANXA7, TMEM167B, HNRNPH2, CTD-2666L21.1, ZNF25, ZNF24,
SLC71A1, ASNSD1, BAG5, GNPDA2, DDX24, ENPP4, TNNI3K, BBS12, CLGN, TYW2, PRMT9, ZNF140, DNAJB14, METTL14, TAPT1, RAB39B, ZNF136, DYNLT3, PNPLA8, KBTBD4, PAM, PEX2, BTBD8, GPRASP2, RFK,
LMBRD1, ZNF197, RBM11, IFT70A, NAP1L3, C2orf69, CHMP1B, TIGD6, TMEM38B, ZNF596, STXBP5L, TMX4, WI2-1896O14.1, HSPA13, SLC25A46, DNAJB9, CGRRF1, HIPK3, ZNF658B, ERLEC1, ABHD5, RNF6, IFIT5, HMGCLL1, PITHD1,
NECAP1, ATL1, SAMD8, SBDS, SCOC, APPL1, TSNAX, SEC22C, CYLD, C4orf33, DHX29, GABRG2, NR1D2, OTULINL, CBLN4, ZNF510, EPC2, CDS2, ZNF559, LZTFL1, RNF180, RDH11, ZNF148, ZNF350, EAF1,
TMEM170B, MEI4, DYNC1I1, DNAJC3, TRIM23, GPRASP1, CDKN2AIP, NR3C1, TMED2, NAP1L2, TUSC3, ZCCHC18, NAP1L5, FBXO33, RAB18, EIF4B, ZBTB6, PPM1A, OCIAD1, PJA2, DPP8, FAAH2, CDC37L1, PPP2CB, BPIFC,
DDHD2, ZFP37, SCAMP1, ATAD1, ZDHHC21, RPL7AP28, HCFC2, RAB5A, ENPP5, KBTBD6, ARMCX5, C5orf47, GLS2, GPR27, RP11-724O16.1, ATP6V1H, AFTPH, ANKRA2, TMED7, CSDE1, RP11-301M17.1, ISCA1, RNF14, ARPP19, UFM1,
RETREG1, TMED10, FEM1B, RCBTB1, SUCO, ATP6AP2, AK3, PCMTD2, CREBL2, PPP1R36, TVP23B, SLC25A12, ZFP28, UFL1, GDAP1, THUMPD3, IFNGR1, SCGN, NUDT12, WDR37, KIAA0408, ALG2, OR2C3, ZNF627, TSR2,
PPP1CB, CMTR2, FBXL3, SECISBP2L, SELENOT, CHMP2B, SLC30A9, RP1-131F15.2, STX12, USP16, ANKRD49, RAB3GAP1, AMIGO1, MAGEE1, CATSPERE, USP38, SOCS4, PDCL, MID2, SYT4, ZNF287, CNOT7, UBL3, THAP5, SCARB2,
CAPN13, MTMR6, CIRBP, FYTTD1, PLCL2, ANKMY2, IFT46, SNRK, KLHDC10, RTCB, ZNF155, SARS1, EID1, CYYR1, PPP4R3B, GPBP1, INTS10, LYRM2, ITFG1, THAP9, ZNF10, TUNAR, DENND6A, COQ10B, TTC8,
FBXO21, RP11-1365D11.1, SELENOI, EXOC8, TERF2IP, ZRANB1, RWDD2A, C2orf15, COG3, TMEM196, ZNF570, ZNF329, FASTKD5, RP11-731C17.1, ATG4A, IL13RA2, BEX4, SEC11C, TENT5A, EPM2AIP1, PRKAR1A, RPRD1A, HELQ, PCDHA6, CTSL,
NKIRAS1, PPP4R2, LMBRD2, BBS7, FUCA2, CEP120, RP5-937E21.8, RBM27, EMC3, LIN7C, NPM1P47, TMEM59, FAM47E-STBD1, NECTIN3, PGGT1B, HERPUD2, ENO1P1, TMF1, TCP11X2, TMEM150C, CCDC47, TANK, KANSL2, GHITM, CASD1,
FUNDC2, ZNF223, LHFPL4, ATP6V1E2, FBXO3, AKAIN1, PTGES3P2, CLDN12, POLR2B, XBP1, CIPC, KCTD18, RP11-262H14.11, ZNF304, ARL14EP, ZNF32, SETMAR, UBE2W, PRPF18, CEBPG, CNTN5, ECPAS, CLCN3, ZNF410
